# peripheral nerve sheath neoplasm

Organism: Homo sapiens
Source: Harmonizome dataset DISEASES Text-mining Gene-Disease Association Evidence Scores
Set type: disease
Association: gene-disease associations from automated text-mining of biomedical literature
Measurement: association by text-mining

A peripheral nervous system neoplasm that is located_in the connective tissue surrounding nerves. (Human Disease Ontology, DOID_3193)

Genes (235):
NF1, CLDN1, CLDN7, NF2, CD34, NFIC, NFIX, B3GAT1, SLC2A1, ENO2, COPRS, MLANA, NGFR, TAP1, TP53, ADAP2, TEFM, TLE1, UTP6, SMARCB1, RAB11FIP4, MB, LRRC37B, MIB1, CD68,
MITF, DHH, CRLF3, PDGFRA, GFAP, SYP, SS18, CREB3L2, SOX10, INSRR, CDKN2A, KIT, S100P, SEMA4F, ILF3, MYOG, SMUG1, PDGFRB, HAVCR1, ATAD5, EVI2A, SSX1, EVI2B, MDK, CALB2,
MBP, NID1, ZHX2, PRKG2, NES, KCNRG, EYA4, MYOD1, NGF, CDKN2B, NCAM1, NRG1, AGO2, RARRES1, SST, RALA, KCNK12, MAPK8IP1, DSP, MTOR, MSH4, PDGFB, KDM4B, CREB3L1, RASA1,
KRTAP1-1, KRTAP1-3, PAAF1, PROS1, S100A9, PRNT, FUS, LIMK2, EFNA3, EGFR, TOP2A, PDPN, GEMIN4, CLEC2A, PGM1, S100A6, PTEN, AKT1, KDM6B, HMMR, MAP2K2, ASIC2, HRAS, TPM4, CCND1,
NUMBL, FBXO42, MDM2, CCN5, FGF2, CHGA, SPA17, KRT7, ANK3, DDX5, PRX, F8, NNAT, SCYL1, BMP3, MXI1, DHX15, ADNP, CDC42, EWSR1, CD99, TYR, ARTN, GLI1, TPD52,
SSX4B, SSX4, AP3B1, FGF19, NOP53, NEK2, XRCC5, NRAS, MMP13, RPS6KB1, FN1, SPRED1, HBA1, DES, ERBB3, SOX9, KRT3, KRAS, CCN3, HBA2, S100A1, RB1, FABP3, CCN4, PBK,
MARS1, SHC2, ANKRD11, BIRC5, BUB1B, ACOT7, KITLG, CUL1, CXADR, ALK, CCN1, WT1, PIP, FES, FGR, PAX8, THRA, CALD1, KMT2A, PMEL, ROS1, KRT14, KRT8, CDX2, DCK,
DCTN1, HLA-E, KRT5, ATF2, PTCH1, MIR214, MYB, ITGB4, CDKN2D, TPM3, ANO1, KLF5, MAG, MLF2, KRT20, NSUN5, S100A10, CST7, EIF4EBP1, MNT, CCNA1, PIDD1, FBN2, DROSHA, TNFRSF10B,
FLT4, SSTR2, MIR210, DAPK1, PTPRC, HGS, MTAP, MT3, TSPAN31, CNP, OMG, TP73, PKN1, PDCD4, CHL1, PPP3R1, FOXO4, WDFY2, SDHD, DNAJB1, DCD, PPY, CDH5, SUZ12, NOP2,
MET, NEUROD1, HMGA1, DAB2, USH2A, CKMT1A, AURKA, FSCN3, GAP43, CKMT2
